DUS3L
Homo sapiens, miEAA, miRTarBase mature

microRNAs (2):
- hsa-miR-186-5p
- hsa-miR-421
